Organism: Sus scrofa
Source: Gene Ontology annotations
Aspect: biological process
Evidence codes: IEA electronic annotation

Genes annotated directly: involved in, IEA (5):
- APOE (apolipoprotein E)
- CHLSN (cholesin)
- ERLIN2 (ER lipid raft associated 2)
- INSIG1 (insulin induced gene 1)
- MARCHF6 (membrane associated ring-CH-type finger 6)

GO term: negative regulation of cholesterol biosynthetic process
Any process that stops, prevents, or reduces the frequency, rate or extent of the chemical reactions and pathways resulting in the formation of cholesterol.
Identifier: GO:0045541
Synonyms: down regulation of cholesterol biosynthetic process; down-regulation of cholesterol biosynthetic process; downregulation of cholesterol biosynthetic process; negative regulation of cholesterol anabolism; negative regulation of cholesterol biosynthesis; negative regulation of cholesterol formation
Parent terms: is a regulation of cholesterol biosynthetic process; is a negative regulation of cholesterol metabolic process; is a negative regulation of sterol biosynthetic process; is a negative regulation of alcohol biosynthetic process
Regulates: negatively regulates cholesterol biosynthetic process
